regulation of heart contraction
Xenopus laevis, Gene Ontology annotations

Any process that modulates the frequency, rate or extent of heart contraction. Heart contraction is the process in which the heart decreases in volume in a characteristic way to propel blood through the body.

Identifier: GO:0008016
Synonyms: regulation of cardiac contraction
Parent terms: is a regulation of blood circulation
Regulates: regulates heart contraction
Child terms with annotated genes: regulation of heart rate (2); positive regulation of heart contraction (1); regulation of cardiac muscle contraction (3)
Aspect: biological process
Evidence codes: IEA electronic annotation; ISS sequence or structural similarity

Genes annotated directly (1):
- foxn4.S (forkhead box N4 S homeolog): acts upstream of or within, ISS

Genes annotated directly: acts upstream of or within, IEA (4):
cacna1c.S, cacna1s.S, chrm2.L, chrm2.S

Further genes annotated to more specific terms (6):
- adra1a.S (adrenoceptor alpha 1A S homeolog)
- adra1b.S (adrenoceptor alpha 1B S homeolog)
- scn5a.S (sodium channel, voltage gated, type V alpha subunit S homeolog)
- adrb1.L (adrenoceptor beta 1 L homeolog)
- scn5a.L (sodium channel, voltage gated, type V alpha subunit L homeolog)
- adra1a.L (adrenoceptor alpha 1A L homeolog)
